GO term: ribosomal small subunit assembly
Species: Xenopus laevis
Database: Gene Ontology annotations
Description: The aggregation, arrangement and bonding together of constituent RNAs and proteins to form the small ribosomal subunit.
Identifier: GO:0000028
Parent terms: is a protein-RNA complex assembly; part of ribosome assembly; part of ribosomal small subunit biogenesis
Aspect: biological process
Evidence codes: IEA electronic annotation

Genes annotated directly (2):
- rpsa.L (ribosomal protein SA L homeolog): acts upstream of or within, IEA
- rpsa.S (ribosomal protein SA S homeolog): acts upstream of or within, IEA
